# PMC11481653-mmc33.pdf-120-RXRA_RXRA

Organism: Homo sapiens
Source: Harmonizome dataset Rummagene Transcription Factor Associations 2026
Set type: transcription factor
Association: gene-transcription factor associations from automated text-mining of biomedical literature
Measurement: association by text-mining

Genes (18):
F7, GABRA1, HSP90AB1, ADRB2, ADRA1B, MAPK14, NCOA2, CHEK1, PRSS1, ESR1, CDK2, CAMSAP2, PTGS2, ADRA1D, GSK3B, COLQ, DPP4, SCN5A

Study: PMC11481653
